abnormal long bone morphology
Mus musculus, Mouse Genome Informatics, Mammalian Phenotype annotations of single-gene genotypes

any structural anomaly of the bones that consist of a tubular shaft (diaphysis) and two ends that are wider than the shaft (epiphysis); long bones include the femora, tibiae, and fibulae, and the humeri, radii, and ulnae of the limbs; metacarpals and metatarsals of the autopods, the phalanges of the digits, and the clavicles

Identifier: MP:0003723
Parent terms: is a abnormal appendicular skeleton morphology
Child terms with annotated genes: abnormal long bone epiphysis morphology (30); abnormal long bone metaphysis morphology (41); abnormal long bone epiphyseal plate morphology (173); abnormal long bone diaphysis morphology (24); decreased length of long bones (421); increased length of long bones (57); abnormal clavicle morphology (34); decreased diameter of long bones (24); increased diameter of long bones (38); abnormal limb long bone morphology (593); abnormal long bone internal diameter (7)
Further genes annotated only to more specific terms: 641

Genes whose perturbation gives this phenotype (67):
- Acp5 (acid phosphatase 5, tartrate resistant): Acp5<tm1Ahdm>/Acp5<tm1Ahdm> PMID:8898228
- Amer1 (APC membrane recruitment 1): Amer1<tm1.2Nbar>/Y PMID:21571217
- Bmp5 (bone morphogenetic protein 5): Bmp5<se>/Bmp5<se> PMID:7710253; Bmp5<se>/Bmp5<se> PMID:24539717
- Ccn2 (cellular communication network factor 2): Ccn2<tm1Kml>/Ccn2<tm1Kml> PMID:12736220
- Cdkn1c (cyclin dependent kinase inhibitor 1C): Cdkn1c<tm1Sje>/Cdkn1c<tm1Sje> PMID:9144284
- Cilk1 (ciliogenesis associated kinase 1): Cilk1<tm1a(KOMP)Mbp>/Cilk1<tm1a(KOMP)Mbp> PMID:24853502; Cilk1<tm1.1Zfu>/Cilk1<tm1.1Zfu> PMID:29098359
- Col1a1 (collagen, type I, alpha 1): Col1a1<tm1.1Jcm>/Col1a1<+> PMID:10608859
- Col1a2 (collagen, type I, alpha 2): Col1a2<oim>/Col1a2<oim> PMID:8446583
- Col2a1 (collagen, type II, alpha 1): Col2a1<tm1Prc>/Col2a1<tm1Prc> PMID:11680679
- Col7a1 (collagen, type VII, alpha 1): Col7a1<tm1Lbt>/Col7a1<tm1Lbt> PMID:18382769
- Dbf (doublefoot): Dbf/Dbf<+> PMID:9062079
- Ebf2 (early B cell factor 2): Ebf2<tm1.1Ggc>/Ebf2<tm1.1Ggc> PMID:16326388
- Egr2 (early growth response 2): Egr2<tm1Pch>/Egr2<tm1Pch> PMID:8565822
- Fgf23 (fibroblast growth factor 23): Fgf23<tm1Sliu>/Fgf23<tm1Sliu> PMID:16449303
- Fgf9 (fibroblast growth factor 9): Fgf9<Eks>/Fgf9<Eks> PMID:12140681
- Fgfr3 (fibroblast growth factor receptor 3): Fgfr3<tm1Dor>/Fgfr3<tm1Dor> PMID:8630492; Fgfr3<tm1Wei>/Fgfr3<tm1Wei> PMID:10200283; Fgfr3<tm4.1Cxd>/Fgfr3<+> PMID:10861287; 3 more
- Fos (Fos proto-oncogene, AP-1 transcription factor subunit): Fos<tm1Pa>/Fos<tm1Pa> PMID:1423615
- Fuz (fuzzy planar cell polarity protein): Fuz<Gt(OSTGST001398)Lex>/Fuz<Gt(OSTGST001398)Lex> PMID:19767740
- Gdf5 (growth differentiation factor 5): Gdf5<bp>/Gdf5<bp>
- Gli2 (GLI-Kruppel family member GLI2): Gli2<tm1Alj>/Gli2<tm1Alj> PMID:9006072
- Gli3 (GLI-Kruppel family member GLI3): Gli3<Xt-J>/Gli3<Xt-J> PMID:9006072; Gli3<Xt>/Gli3<Xt> PMID:6049666
- Grem1 (gremlin 1, DAN family BMP antagonist): Grem1<ld>/Grem1<ld>
- Gusb (glucuronidase, beta): Gusb<tm2Sly>/Gusb<tm2Sly> PMID:12403825; Gusb<tm3Sly>/Gusb<tm3Sly> PMID:12403825
- Gy (gyro deletion region): Gy/Y PMID:3460077
- hcp (hypochondrodysplasia): hcp/hcp
- Hells (helicase, lymphoid specific): Hells<tm1Rarc>/Hells<tm1Rarc> PMID:15105378
- Hspg2 (perlecan (heparan sulfate proteoglycan 2)): Hspg2<tm1Ref>/Hspg2<tm1Ref> PMID:10579729; Hspg2<tm1Rdgr>/Hspg2<tm1Rdgr> PMID:17213231
- Idua (iduronidase, alpha-L): Idua<tm1Clk>/Idua<tm1Clk> PMID:9660052
- Ift88 (intraflagellar transport 88): Ift88<Tg737Rpw>/Ift88<Tg737Rpw> PMID:12701101
- Ihh (Indian hedgehog): Ihh<tm1Amc>/Ihh<tm1Amc> PMID:10465785
- Il6st (interleukin 6 signal transducer): Il6st<tm1Kish>/Il6st<tm1Kish> PMID:14617570
- Inpp5d (inositol polyphosphate-5-phosphatase D): Inpp5d<tm1Rkh>/Inpp5d<tm1Rkh> PMID:12161749
- Itgb1bp1 (integrin beta 1 binding protein 1): Itgb1bp1<tm1Ref>/Itgb1bp1<tm1Ref> PMID:17567669
- Lgi4 (leucine-rich repeat LGI family, member 4): Lgi4<clp>/Lgi4<clp> PMID:1652607
- Lifr (LIF receptor alpha): Lifr<tm1Imx>/Lifr<tm1Imx> PMID:7789261
- Lrrk1 (leucine-rich repeat kinase 1): Lrrk1<tm1.1Smo>/Lrrk1<tm1.1Smo> PMID:23526378
- Matn3 (matrilin 3): Matn3<tm1Mbri>/Matn3<tm1Mbri> PMID:17517694
- Mks1 (MKS transition zone complex subunit 1): Mks1<krc>/Mks1<krc> PMID:19776033; Mks1<tm1a(EUCOMM)Wtsi>/Mks1<tm1a(EUCOMM)Wtsi> PMID:23454480
- Mmp14 (matrix metallopeptidase 14 (membrane-inserted)): Mmp14<tm1Hbh>/Mmp14<tm1Hbh> PMID:10520996
- Ostm1 (osteopetrosis associated transmembrane protein 1): Ostm1<om>/Ostm1<om> PMID:23160729
- Pcolce (procollagen C-endopeptidase enhancer protein): Pcolce<tm1Dgr>/Pcolce<tm1Dgr> PMID:16354695
- Pds5b (PDS5 cohesin associated factor B): Pds5b<tm1Jmi>/Pds5b<tm1Jmi> PMID:17652350
- Phex (phosphate regulating endopeptidase homolog, X-linked): Phex<Hpr>/Phex<+> PMID:22161748
- Phospho1 (phosphatase, orphan 1): Phospho1<m1Jlm>/Phospho1<m1Jlm> PMID:20684022
- Pkdcc (protein kinase domain containing, cytoplasmic): Pkdcc<tm1.1Mask>/Pkdcc<tm1.1Mask> PMID:19465597
- Plcb1 (phospholipase C, beta 1): Plcb1<Tg(LGB)56Mbal>/Plcb1<Tg(LGB)56Mbal> PMID:15474310
- Plxna1 (plexin A1): Plxna1<tm1Kik>/Plxna1<tm1Kik> PMID:16715077
- Postn (periostin, osteoblast specific factor): Postn<tm1Sjc>/Postn<tm1Sjc> PMID:16314533
- Prrx1 (paired related homeobox 1): Prrx1<tm1Tex>/Prrx1<tm1Tex> PMID:7758948; Prrx1<tm1Jfm>/Prrx1<tm1Tex> PMID:9876178
- Pthlh (parathyroid hormone-like peptide): Pthlh<tm1Hmk>/Pthlh<tm1Hmk> PMID:9391087; Pthlh<tm1Hmk>/Pthlh<tm1Hmk> PMID:8314082
- Ptpn2 (protein tyrosine phosphatase, non-receptor type 2): Ptpn2<tm1Mtr>/Ptpn2<tm1Mtr> PMID:22590589
- Rgs10 (regulator of G-protein signalling 10): Rgs10<tm1Ypl>/Rgs10<tm1Ypl> PMID:17626792
- Ror2 (receptor tyrosine kinase-like orphan receptor 2): Ror2<tm1Gdy>/Ror2<tm1Gdy> PMID:10700181
- Rps6ka3 (ribosomal protein S6 kinase A3): Rps6ka3<tm1.1Kry>/Y PMID:15109498
- Sh3bp2 (SH3-domain binding protein 2): Sh3bp2<tm1Bjro>/Sh3bp2<tm1Bjro> PMID:17218256; Sh3bp2<tm1Bjro>/Sh3bp2<+> PMID:17218256
- Shh (sonic hedgehog signaling molecule): Shh<tm1Chg>/Shh<tm1Chg> PMID:8837770
- sho (shorthead): sho/sho PMID:13893329
- Slc39a13 (solute carrier family 39 (metal ion transporter), member 13): Slc39a13<tm1Thir>/Slc39a13<tm1Thir> PMID:18985159
- Smpd3 (sphingomyelin phosphodiesterase 3, neutral): Smpd3<tm1Wst>/Smpd3<tm1Wst> PMID:15764706; Smpd3<fro>/Smpd3<fro> PMID:16025116
- Sox9 (SRY (sex determining region Y)-box 9): Sox9<tm1Crm>/Sox9<+> PMID:11371614
- Src (src proto-oncogene, non-receptor tyrosine kinase): Src<tm1Sor>/Src<tm1Sor> PMID:1997203
- stm (stumpy): stm/stm PMID:641946
- Suco (SUN domain containing ossification factor): Suco<Gt(KST050)Byg>/Suco<Gt(KST050)Byg> PMID:20440000
- Tnfrsf11b (tumor necrosis factor receptor superfamily, member 11b (osteoprotegerin)): Tnfrsf11b<tm1Eac>/Tnfrsf11b<tm1Eac> PMID:11160187
- Traf6 (TNF receptor-associated factor 6): Traf6<tm1Mak>/Traf6<tm1Mak> PMID:10215628
- Zbtb16 (zinc finger and BTB domain containing 16): Zbtb16<7t>/Zbtb16<7t> PMID:20338044
- Zmpste24 (zinc metallopeptidase, STE24): Zmpste24<tm1Sgy>/Zmpste24<tm1Sgy> PMID:12235369
